Organism: Homo sapiens
Source: ChEA3 tissue library, hematopoietic
Content: genes co-expressed with the factor in samples of this tissue

Co-expressed genes (300):
SSTR2, SLC28A2, HAMP, TMEM169, MOGAT3, NPFFR1, CHST6, ZNF382, RIMS2, TFAP4, KCTD19, AC016712.1, CARD14, FBXO27, RP11-307A17.2, TMEM145, TMEM213, HES2, HCAR1, ADAM29, PRKN, GTF2IRD2, ZNF843, CDH17, PLPP2,
DNAH7, SH2D3A, TSPAN10, MARVELD3, TACC2, DACT3, ARHGEF4, ARPIN, ONECUT3, DRAXIN, TMEM130, CA5A, TCF23, GHR, SLC1A6, PDE4C, GLB1L3, HMGB1P39, OPA3, HAP1, SLC29A4, FUT2, CATSPERG, SAMD5, SULT2A1,
SCRG1, ZNF793, ZNF713, TLCD2, GGT6, MTFMT, MYH7B, PCDHA4, MAS1, SPACA6, KSR2, MOBP, PROM2, SLC25A16, DENND2A, STRC, RP11-382D8.5, PLA2G4C, FITM2, NPHP1, USHBP1, AACS, PKD1L2, ZNF969P, AC073065.3,
DNAL1, BMPR1A, RERG, PCDHB1, P2RX5-TAX1BP3, PRR27, YWHAQP5, LHFPL5, KCNK3, SLC52A1, WTIP, NECTIN4-AS1, TSLIG3C, GJC1, CTD-2206N4.4, SLC24A2, AP4S1, PIGR, RP1-34L19.1, CCDC198, KCNA7, C5AR2, FFAR4, FBXL8, ASB18,
AS3MT, MYO15A, TTC16, RPLP0P2, ZBTB8B, PSMD10P2, CYP4F8, SLC7A14, ZNF774, SLC16A10, CACNA1A, C1orf167, SCIN, PTGR2, CTRC, TNNT2, WDPCP, PTGIR, FER1L4, PCDHGB8P, OPRD1, SLC60A2, CYP2B7P, LASP1NB, SCN3B,
CHRNB4, IYD, RP13-198D9.4, SYP, EFCAB12, BNIP3P28, CFAP74, AL049794.1, SLC51A, Z97634.3, SYNPO2L, C2orf92, NCMAP, ATP6V0D2, CCDC27, CYP27C1, CEP126, ZBTB8A, RP11-286N22.8, RFTN2, ADAMTS4, POPDC1, LGI1, PRELP, PRSS27,
TYRO3, CA6, GK5, SLC14A2, GPX2, CTC-543D15.1, VSTM4, KCNH6, RP1-296G17.3, TINCR, DAPK2, CTC-281F24.3, PGBD5, C3orf70, SAG, CHST5, ACTR3C, KIR3DX1, ADGRF1, CFAP221, WDR31, RP11-15G8.1, UGT1A1, EML1, BEST3,
MLANA, STMND1, LRRC74B, HSPA4L, SOX13, GADL1, HIF3A, MIR9-1HG, TIPE3, RP11-473P24.2, TRPV3, NOS1, FBLIM1, GEMIN6, MRPS17P1, BCAS4, MDS2, NANOG, AC110926.4, QNG1, SLC30A2, OTUD7B, HINFP, MYCBPAP, ITIH5,
HOGA1, TNFRSF9, FBXO48, CAMK2B, DISP2, PRR19, WNT9B, GTF2IRD1, TMPRSS11B, TERB1, FFAR2, DSG3, KLC3, MPLKIP, DMWD, IQANK1, HERC2P8, TRIM16L, PDE6A, HERC2P5, KCNC2, TTC39A, MAPK13, ABCB5, DENND2C,
MAST1, CX3CL1, CYP3A43, CNKSR3, NRXN3, TINAGL1, RP11-153M7.3, BEND2, SLITRK5, MANSC1, GALR1, TPTE2P2, CYP4F11, LIPG, EYS, ACKR2, RP11-58E21.1, GFOD2, PCDHA9, COLEC12, FLJ42102, AC005086.2, A1BG, GALNT16, RNF207,
PCDHA5, ESR2, PHYHD1, NOTCH4, RGS9, AC009237.8, CPT1C, LRRN4CL, GPR157, RBM22P2, C6orf132, KCNE4, RP5-961K14.2, RP11-231P20.2, HFE, INKA2, ZFP14, CCDC40, ACBD7, MTND4P30, MORN3, ABCA8, SLC1A2, SVOP, DDX25,
LRRC36, SLC47A1, RP11-480I12.9, CD209, AKR1D1, AL354828.1, ZNF785, UQCRHL, ZNF283, CNDP1, CIBAR1P2, SERPINA10, DYNC2LI1, FGF13, KCNG4, ZNF829, VSNL1, IL17RD, LINC03042, SPIRE2, RPS3AP26, MAPT, ATCAY, CLCN2, RIMKLA

Transcription factor: SIM2 (SIM bHLH transcription factor 2)
